positive regulation of cristae formation
Canis lupus familiaris, Gene Ontology annotations

Any process that activates or increases the frequency, rate or extent of cristae formation.

Identifier: GO:1903852
Synonyms: up regulation of cristae formation; up-regulation of cristae formation; upregulation of cristae formation
Parent terms: is a positive regulation of organelle organization; is a regulation of cristae formation
Regulates: positively regulates cristae formation
Aspect: biological process
Evidence codes: IEA electronic annotation

Genes annotated directly (2):
- MICU1 (mitochondrial calcium uptake 1): involved in, IEA
- PINK1 (PTEN induced kinase 1): involved in, IEA
